Organism: Bos taurus
Source: Gene Ontology annotations
Aspect: biological process
Evidence codes: IEA electronic annotation; ISS sequence or structural similarity

Genes annotated directly (3):
- FTO (FTO alpha-ketoglutarate dependent dioxygenase): involved in, IEA
- MTG1 (mitochondrial ribosome associated GTPase 1): involved in, ISS
- MTG2 (mitochondrial ribosome associated GTPase 2): involved in, IEA

Further genes annotated to more specific terms (2):
- TSHZ3 (teashirt zinc finger homeobox 3)
- PHOX2B (paired like homeobox 2B)

GO term: regulation of respiratory system process
Any process that modulates the frequency, rate or extent of a respiratory system process, an organ system process carried out by any of the organs or tissues of the respiratory system.
Identifier: GO:0044065
Parent terms: is a regulation of respiratory gaseous exchange; is a regulation of system process
Regulates: regulates respiratory system process
Child terms with annotated genes: regulation of respiratory gaseous exchange by nervous system process (2)
